Organism: Homo sapiens
Source: Enrichr library HuBMAP ASCTplusB augmented 2022
Set type: marker genes of a cell type
Resource: https://hubmapconsortium.github.io/ccf-asct-reporter/

Genes (102):
SYNPR, SLC8A2, GLI3, UNC79, ZKSCAN2, GABRG1, CADM3, SPARC, CPLX2, SEPTIN11, EFNB2, GRM1, ASIC2, ST8SIA3, PAM, TRIB2, TNFRSF19, TUBA1A, IL17RD, ZC4H2, CALN1, SLC7A14, KCTD8, WSCD2, RIMS1,
HCN1, CNTN4, MAGED1, ANKRD34C, RAB3C, GSPT2, ANKRD50, RALYL, CACNA1B, GABRG2, KRT222, OLFM3, RELN, PPP1R17, PTPN13, MEX3C, NSG2, SYT9, ZNF287, BHLHE22, UNC13C, CNTN6, PDZRN3, HMGCR, TTLL1,
HTR5A, ADGRL2, SV2B, DIRAS2, STXBP5L, SPHKAP, PTPRG, PAPSS1, CBX5, CDH2, GPC6, HMGCLL1, JAG1, BOC, SDC2, MEST, FSTL5, HS2ST1, ARHGEF33, CNTN3, DPYSL3, CLVS1, ATP8A2, SYT4, ADH5,
CDH22, GRM4, CLVS2, ROBO1, MAGEE2, RGS7BP, AMOTL1, XPR1, PCDH18, ZNF516, GABRA1, CNN3, FBXL7, FAT1, SNAP91, CHGB, KCNA1, ST18, KDM5B, SYN2, PTGFRN, AXIN2, AMER3, LRRC17, IQSEC3,
GABRB2, TOP2B

Gene set: Inh L1 LAMP5 NMBR - Brain
